Organism: Homo sapiens
Source: ChEA3 tissue library, pancreas
Content: genes co-expressed with the factor in samples of this tissue

Co-expressed genes (300):
ZNF154, MAML3, DNMT3A, PROX1, MMP16, ZNF606, MTRNR2L1, SETD5, MAGI1, LRIG3, KANSL1, CFAP91, PHF21A, REV3L, CHD7, ZNF292, MTRNR2L11, EP300, TRIM33, MTRNR2L12, N4BP2, ZMYM2, AGPAT4, WDR19, ZNF462,
SOX5, ATXN7, PCDHA10, CHD2, LCOR, CBX5, JMJD1C, TOX3, GPATCH2L, ZNF618, HIVEP1, UBN2, NLGN4X, PCGF3, LRRC37A3, MTCYBP3, TTN, MTRNR2L10, TPM3P1, GTF2IP1, SPRED3, BRD7P4, KCNJ13, PBRM1, IQCN,
DTNA, SALL4, MAP1B, IKZF4, RP11-392A14.9, RP11-328C8.2, CHN2, ZC3H12B, ETV6, ZNF711, POU2F1, RUNX1T1, NPM1P30, KCTD9P5, MFSD1P1, ANK3, ARID1B, MASP2, NPIPB4, PRR14L, DPY19L3, MEIS1, SAMD5, NHSL1, FARP1,
TJP1, MTND5P26, PTH2R, RP11-82O19.2, KMT2C, ZNF528, KLF7, VWCE, RPL12P20, KCNJ9, INO80D, ARID2, MTND5P2, KIAA1549, ZNF516, MTND4P10, PLAG1, RFKP1, SCUBE3, PTPRD, TAC4, NCBP3, RP11-950K24.2, RP11-668G10.2, HMGN1P2,
SETD2, MTND4LP16, RP11-571F15.2, CTNND2, RBBP6, OR2A12, ASB15, KCTD16, AFDN, HELZ, SLC35F1, PPP3R2, KDM5B, MTND2P2, RGPD1, RP11-927P21.12, COX6CP13, CLIP3, RP11-359I18.1, VN1R84P, AC008074.1, VEZF1, RP11-551G24.2, PCM1, ZBTB46,
RLIMP1, GUCY1A2, IPO5P1, CHD6, OCLM, ZNF746, ACVR2B, KB-1907C4.2, TENM1, CLASP1, DNAJC19P1, USF3, KMT2A, AC004893.10, MTCO3P17, AAK1, NUTM2HP, AP000860.2, TECTA, RP11-382A20.3, RP11-166N6.3, TET2, RIMKLBP1, KDM3B, RP11-573M3.3,
ABI2, AC012513.4, MTND4P14, OLA1P1, PBOV1, PRDM2, TUT4, DSCAM, AP004289.2, TRIM24, IGF2BP1, MTCO2P11, PCDHB18P, PCDHGB4, RP11-548H18.2, ZNF827, FRAS1, HIC2, DNAJC19P5, ZNF552, ARID3A, RAB36, RP11-334A14.2, KCNT2, ADAMTS18,
PER2, GJB7, OR10D3, WDFY3, RP11-642E20.5, CTB-95B16.1, MTND6P32, GPATCH8, SYT2, CTD-2339M3.1, RP11-1023L17.1, TNRC6B, MTCO3P2, MTRNR2L6, COL4A6, PIK3C2A, RP3-425C14.6, SPEN, RP3-406A7.5, ELAPOR2, MTND1P11, NIFKP8, SETBP1, SKINT1L, SPMIP5,
DMTF1, TIAM2, GATAD2B, RP11-382B18.5, GAB1, HYDIN2, MYO16, KIAA1958, ZNF532, SIM1, HADHAP1, CASTOR3P, OR5AU1, RPL36AP33, UQCRFS1P3, CXXC4, SMG1P1, PCDHB5, SLC24A5, UBQLN1P1, TRPC7, AGKP1, RP3-425C14.7, RP11-927P21.6, RAB3B,
ABCA1, SOX4, TAS2R15P, AMOT, RFX7, ANKRD17, PCDHB2, MTND4LP3, OVGP1, CIR1P2, RFX3, MDM4, MTND5P15, IDI2, KCNH8, TIGIT, PSMD10P1, RP11-400K9.2, SMG1, MAGED4B, MORF4L1P1, RP11-274B21.1, UBE2Q2P8, ZC3H6, YLPM1,
TULP2, GJA10, HNF4A, PTPN21, RP11-88H1.1, NLGN4Y, KDM6A, COL4A5, ZNF134, MTATP6P19, RP11-332O19.2, RP11-809N8.6, RP1-232L22__A.1, MTND6P18, RP11-159H10.4, KCNJ10, TNRC6A, KDM6B, RP11-182I10.1, ZNF660, BTBD18, ATOSA, VN1R17P, SYNGAP1, ZNF160,
ATP6V0A2, RAB11FIP1P1, MTATP6P17, ASH1L, QRSL1P3, PLEKHH1, RALGAPA1P1, TRPC5, FREM1, C1QTNF7, PLEKHH2, FLRT3, DCX, HECTD4, FOXP1, MAMLD1, MAPK4, CDH6, CNTNAP5, KCNAB1, RP1-37N7.6, ZNF431, HNRNPA1P68, SKIL, RICTOR

Transcription factor: ZNF608 (zinc finger protein 608)
